Ischemia
Homo sapiens, Harmonizome dataset HuGE Navigator Gene-Phenotype Associations

A vascular disease that is characterized by a restriction in blood supply to tissues. (Human Disease Ontology, DOID_326)

Set type: phenotype
Association: gene-phenotype associations by automated GWAS curation
Measurement: genetic association by text-mining

Genes (73):
- CYP2C9 (cytochrome P450 family 2 subfamily C member 9)
- IL10 (interleukin 10)
- APOE (apolipoprotein E)
- CRP (C-reactive protein)
- LPL (lipoprotein lipase)
- SELE (selectin E)
- FMO3 (flavin containing dimethylaniline monoxygenase 3)
- MMP3 (matrix metallopeptidase 3)
- CMA1 (chymase 1)
- ADRB2 (adrenoceptor beta 2)
- F5 (coagulation factor V)
- ABCB1 (ATP binding cassette subfamily B member 1)
- SELPLG (selectin P ligand)
- MTRR (5-methyltetrahydrofolate-homocysteine methyltransferase reductase)
- TF (transferrin)
- TNF (tumor necrosis factor)
- PRKCH (protein kinase C eta)
- HLA-DRB1 (major histocompatibility complex, class II, DR beta 1)
- CD40 (CD40 molecule)
- TCN2 (transcobalamin 2)
- ICAM1 (intercellular adhesion molecule 1)
- CDKN1B (cyclin dependent kinase inhibitor 1B)
- ADRB1 (adrenoceptor beta 1)
- PON1 (paraoxonase 1)
- CX3CR1 (C-X3-C motif chemokine receptor 1)
- SERPINE1 (serpin family E member 1)
- FMO4 (flavin containing dimethylaniline monoxygenase 4)
- CYP2C19 (cytochrome P450 family 2 subfamily C member 19)
- NOS3 (nitric oxide synthase 3)
- KIF5A (kinesin family member 5A)
- F2 (coagulation factor II, thrombin)
- FMO2 (flavin containing dimethylaniline monoxygenase 2)
- ADIPOQ (adiponectin, C1Q and collagen domain containing)
- APOB (apolipoprotein B)
- MTR (5-methyltetrahydrofolate-homocysteine methyltransferase)
- CCL2 (C-C motif chemokine ligand 2)
- GSTM1 (glutathione S-transferase mu 1)
- APOC3 (apolipoprotein C3)
- GSTT1 (glutathione S-transferase theta 1)
- MPO (myeloperoxidase)
- EPHX2 (epoxide hydrolase 2)
- APOA5 (apolipoprotein A5)
- XBP1 (X-box binding protein 1)
- ALOX5AP (arachidonate 5-lipoxygenase activating protein)
- PLAT (plasminogen activator, tissue type)
- HLA-DQB1 (major histocompatibility complex, class II, DQ beta 1)
- PROZ (protein Z, vitamin K dependent plasma glycoprotein)
- MBL2 (mannose binding lectin 2)
- IL21 (interleukin 21)
- LTC4S (leukotriene C4 synthase)
- PDE4D (phosphodiesterase 4D)
- CCR2 (C-C motif chemokine receptor 2)
- IL2 (interleukin 2)
- IL6 (interleukin 6)
- MTHFR (methylenetetrahydrofolate reductase)
- FGG (fibrinogen gamma chain)
- AMPD1 (adenosine monophosphate deaminase 1)
- P2RY12 (purinergic receptor P2Y12)
- AGT (angiotensinogen)
- OPRM1 (opioid receptor mu 1)
- SELP (selectin P)
- FMO1 (flavin containing dimethylaniline monoxygenase 1)
- ABCC6 (ATP binding cassette subfamily C member 6)
- FGB (fibrinogen beta chain)
- GJA4 (gap junction protein alpha 4)
- EDN1 (endothelin 1)
- ACE (angiotensin I converting enzyme)
- VEGFA (vascular endothelial growth factor A)
- SERPINC1 (serpin family C member 1)
- CCR5 (C-C motif chemokine receptor 5)
- CD14 (CD14 molecule)
- CXCL8 (C-X-C motif chemokine ligand 8)
- FGA (fibrinogen alpha chain)
